Gene list: PMC7563523 F1
Species: Homo sapiens
Database: Enrichr library PFOCR Pathways 2023
Study: PMC7563523
Set type: genes read from a pathway figure of a published paper
Resource: https://pfocr.wikipathways.org/

Genes (42):
- MPG (N-methylpurine DNA glycosylase)
- TYMP (thymidine phosphorylase)
- SOX2 (SRY-box transcription factor 2)
- FADD (Fas associated via death domain)
- PIGF (phosphatidylinositol glycan anchor biosynthesis class F)
- EGFR (epidermal growth factor receptor)
- BAD (BCL2 associated agonist of cell death)
- CYP3A41A
- LGR5 (leucine rich repeat containing G protein-coupled receptor 5)
- MCL1 (MCL1 apoptosis regulator, BCL2 family member)
- CDH1 (cadherin 1)
- XPC (XPC complex subunit, DNA damage recognition and repair factor)
- ZEB2 (zinc finger E-box binding homeobox 2)
- HIF1A (hypoxia inducible factor 1 subunit alpha)
- GSTA1 (glutathione S-transferase alpha 1)
- EIF4E (eukaryotic translation initiation factor 4E)
- CYP3A16
- CD47 (CD47 molecule)
- CES2H
- ABCA9 (ATP binding cassette subfamily A member 9)
- KRAS (KRas proto-oncogene, GTPase)
- CYP3A5 (cytochrome P450 family 3 subfamily A member 5)
- CYP3A11
- BID (BH3 interacting domain death agonist)
- CYP3A41B
- CES2 (carboxylesterase 2)
- CD44 (CD44 molecule (IN blood group))
- BCL2 (BCL2 apoptosis regulator)
- NANOG (Nanog homeobox)
- BAX (BCL2 associated X, apoptosis regulator)
- CYP3A44
- SNAI1 (snail family transcriptional repressor 1)
- APC (APC regulator of Wnt signaling pathway)
- TWIST1 (twist family bHLH transcription factor 1)
- NRAS (NRAS proto-oncogene, GTPase)
- ATP7B (ATPase copper transporting beta)
- TYMS (thymidylate synthetase)
- ERBB2 (erb-b2 receptor tyrosine kinase 2)
- CYP3A4 (cytochrome P450 family 3 subfamily A member 4)
- GSTO1 (glutathione S-transferase omega 1)
- CYP1A2 (cytochrome P450 family 1 subfamily A member 2)
- SLC19A1 (solute carrier family 19 member 1)
